Transcription factor: ZNF280B (zinc finger protein 280B)
Species: Homo sapiens
Database: ChEA3 tissue library, colon
Content: genes co-expressed with the factor in samples of this tissue

Co-expressed genes (300):
RGPD3, RP11-357G3.2, RP11-185O21.1, AC009313.2, OR4D10, AC011242.5, TUBB8P2, PRAMEF35P, RP11-432M8.10, PIEZO1P2, UBE3AP2, C10orf67, BPIFA4P, NIFKP1, CTD-2299I21.1, NEK2P2, ARMS2, RP11-522B15.1, LALBA, RP11-98D18.7, RP4-725K1.1, DYDC2, CTD-2119L1.1, SGO1P2, RP11-540B6.2,
RFC5P1, HSD3BP3, IQCJ, RP11-304C16.3, SPZ1, FRG2FP, OR9K1P, RP11-138H8.4, RP1-8B22.2, VRTN, BMPR1B, HSPA8P20, SAMD7, RP11-51C14.1, RP11-204M4.1, OR8J1, RP11-429P7.1, FAM81B, SPATA31A1, OR7E46P, DPPA2P2, OR2D2, OR4A12P, ALMS1P1, CYCSP26,
ZNF530, RP11-80F22.16, NXT1P1, TRAV7, OR1J1, SERPINB10, RPS12P10, SNTN, RPSAP22, RP11-278J20.2, SALL4P2, OR4K12P, METTL15P3, RP11-132J14.3, RP11-626I20.2, AC019178.3, ZNF840P, AC112220.2, RP5-849L7.1, RP4-718P11.1, POU5F1P7, CTD-3018O17.6, RP11-286H14.2, RP11-39H3.1, RP3-384D21.2,
RP11-218D6.3, RP3-474G15.1, DDX10P1, VN1R53P, RP11-95P2.4, SDAD1P3, DEFB134, NLRP5, RP1-128M12.3, ELOCP3, OR4K2, FAM90A28P, POTEH, FRG2MP, NEK4P3, ARL2BPP7, ICE2P1, OR5H7P, CYP2G2P, MTND2P15, TRIM53BP, RPS3AP14, CCNHP1, TMEM202, RP11-18O15.1,
RP11-545E8.1, RP11-776K3.1, CLNS1AP1, NANOGNBP2, IFNWP5, RP4-792G4.3, LYG2, RP11-189G24.2, ELOCP24, CTC-490E21.12, C1orf87, KRTAP13-1, RP5-891H21.5, VN1R64P, LPCAT2BP, PRAMEF14, FCF1P6, RP11-59K5.1, RP13-685P2.8, NDUFA5P1, CTD-2522B17.8, DUX4L35, CTC-457E21.4, LCE5A, AC009969.1,
GJE1, IFNWP18, PRAMEF10, RP11-556O9.4, TAS2R16, MTND4P8, HYAL6P, RP11-405F3.2, BRD7P1, RPL21P54, RP11-15D14.2, EEF1A1P40, SNX31, RP11-118B18.3, RP3-419C19.3, CH17-13I23.1, RP11-313I2.7, RPL17P35, ACTR6P1, RP11-448N11.2, OR6V1, RP11-506B6.5, GCSHP2, C1orf141, RP11-203I16.7,
NPAP1, FRG2DP, IFNA6, AC073135.3, CUL1P1, RPL21P133, SLC35D4, ETF1P3, MTND1P28, RP11-162I7.2, RPL23AP80, DMC1, AC005758.1, CTD-3233P19.8, EFCAB10, HMGB1P25, SPANXN1, RP11-542E6.3, RP11-30P6.1, VENTXP7, CXorf66, RP11-166J22.1, CYP4Z1, RP11-718B12.5, RPS3AP2,
OR8H2, COPS8P3, OR4K6P, UBTFL5, KLHL10, OR2U1P, RP1-274L7.3, RP11-90K18.1, LUZP4P1, CTD-2542C24.3, BNIP3P23, RP11-967K21.2, RP11-317G22.2, RP5-878I13.2, MTND4P11, OR9I3P, RP11-339F13.2, NMD3P2, RP11-481N16.1, RP5-1092L12.2, RP11-9G10.1, RP4-560B9.6, RP1-154J13.2, RPL23AP31, OR13C2,
RP11-350E12.6, RP1-140K8.3, GMCL2, RP11-580P21.1, ZPBP2, RP11-795A2.3, UBE2V1P2, TRIM60P17, PALM2AKAP2, RP11-737F10.1, XXBAC-BPG13B8.11, CHCT1, PSMB7P1, RP11-44N17.2, RPL34P3, RP11-289E15.1, AC022153.1, CHCHD2P5, RP11-235D19.4, CXXC1P1, RP11-1059L18.1, MBOAT4, OR5T1, OR4A16, RP11-14J7.7,
CTC-311G1.2, RP11-179G8.1, FTLP18, OR2B3, RP11-428I12.1, CTC-280C13.1, RP11-330C7.3, GSG1L2, RPSAP35, RP11-326A19.2, ADAD1, OR2U2P, OR5F1, RP1-72A23.1, OR55B1P, ADAM3B, RP3-378P9.2, OR4C48P, OR6R1P, PABPC1P9, BUD31P1, RP11-163O19.11, MTND1P26, RPL38P1, GRPEL2P1,
SAGE4P, GEMIN2P2, RP11-629O19.1, RP11-72M10.7, MTND1P2, SLC20A1P2, MRPS21P6, TRIAP1P1, RP11-200A13.3, CTD-2183H9.3, RP1-69E11.3, RPL21P43, AC002984.2, MTCO1P5, GKN3P, MRE11P1, AC000077.2, KATNBL1P1, RP11-56P9.11, DEFB106B, RP1-32I10.11, C1DP5, AC010468.3, C5orf47, RP11-175M2.1,
HIGD1AP2, RNF19BPX, DNAH5, RP11-744J10.2, OR56B3P, RP11-360K13.2, OR5G1P, ARL2BPP6, ABCA17P, PSMA6P3, CXADRP2, MTND2P26, OR9Q1, OR5AN2P, CNN2P2, RP11-360A9.3, GYG1P2, GTF3AP6, C22orf31, MRPS17P3, DEFB108C, RP11-137F15.1, GPR148, RP11-379B18.1, KLF4P1
